Hernias, Diaphragmatic, Congenital
Homo sapiens, Harmonizome dataset CTD Gene-Disease Associations

Link: http://ctdbase.org/detail.go?type=disease&acc=MESH:D065630
Set type: disease
Association: gene-disease associations by manual literature curation
Measurement: association by literature curation

Genes (10):
IGF2R, GATA4, IGF1R, FGFRL1, FREM1, WT1, CCN2, INSR, MYOD1, DIH1
